Taf10 (TATA-box binding protein associated factor 10)
Mus musculus, TransmiR v3, ChIP-seq

Level 1: binding at a predicted promoter (4):
mmu-mir-101c mmu-mir-142b mmu-mir-6236 mmu-mir-6376

Level 2: binding at a promoter supported by high-throughput data (3):
- mmu-mir-29a
- mmu-mir-223
- mmu-mir-29b-1
